Organism: Drosophila melanogaster
Source: Gene Ontology annotations
Aspect: biological process
Evidence codes: IDA direct assay; IMP mutant phenotype

Genes annotated directly (2):
- uex (unextended): involved in, IDA PMID:33242000
- chk (chaski): involved in, IMP PMID:35177854

Further genes annotated to more specific terms (13):
- Atpalpha (Na pump alpha subunit)
- Calx (Na/Ca-exchange protein)
- CG10481 (uncharacterized protein)
- CG11703 (uncharacterized protein)
- CG2901 (uncharacterized protein)
- CG33310 (uncharacterized protein)
- CG5250 (uncharacterized protein)
- CG7536 (uncharacterized protein)
- JYalpha (JYalpha)
- nrv1 (nervana 1)
- nrv2 (nervana 2)
- nrv3 (nervana 3)
- PXo (P[[i]]-sensitive XPR1 orthologue)

GO term: export across plasma membrane
The directed movement of some substance from inside of a cell, across the plasma membrane and into the extracellular region.
Identifier: GO:0140115
Parent terms: is a transmembrane transport; is a export from cell
Child terms with annotated genes: sodium ion export across plasma membrane (8); phosphate ion export across plasma membrane (4); calcium ion export across plasma membrane (1)
